neuroblast NB6-4
Drosophila melanogaster, FlyBase phenotype annotations (phenotypic class, or the anatomical structure affected)

Neuroblast that generates only glia in abdominal segments and the maxillary segment and both neurons and glia in thoracic segments and the labial segment (Schmid et al., 1999; Becker et al., 2016). In the embryo, one of these cells can be found in each hemisegment from S2-A8 and A10 (Birkholz et al., 2013; Urbach et al., 2016; Becker et al., 2016). It does not produce a secondary lineage and, at least in thoracic segments, dies in late embryogenesis (Lacin and Truman, 2016).

Identifier: FBbt:00001399
Synonyms: lineage NB6-4 neuroblast; neuroblast NB6-4
Parent terms: is a stage 3 neuroblast; is a segmentally-repeated neuroblast
Child terms with annotated genes: thoracic neuroblast NB6-4 (11); abdominal neuroblast NB6-4 (8)

Genes whose perturbation gives this phenotype (9):
- E2f1 (E2F transcription factor 1): E2f1<07172> PMID:15580266
- mira (miranda): mira<RR127> PMID:19914234
- SoxN (SoxNeuro): SoxN<U6-35> PMID:12183374; SoxN<GA1192> PMID:12183372
- nkd (naked cuticle): nkd<2> (ectopic) PMID:11546742
- gcm (glial cells missing): gcm<N7-4> (ectopic) PMID:10588877
- hh (hedgehog): hh<19> PMID:8951072
- gsb (gooseberry): gsb<IIX62> PMID:11546742
- brk (brinker): brk<E427> PMID:10727857
- Dr (Drop): Dr<Δ68> PMID:9272951

Further genes annotated to more specific terms (10):
- abd-A (abdominal A)
- Abd-B (Abdominal B)
- CycA (Cyclin A)
- CycE (Cyclin E)
- exd (extradenticle)
- hth (homothorax)
- pbl (pebble)
- pros (prospero)
- stg (string)
- svp (seven up)
